Organism: Homo sapiens
Source: miEAA, NPInter mature

microRNAs (1):
- hsa-miR-106a-3p

microRNA set: HCG17
